# CDP-diacylglycerol biosynthetic process (GO:0016024)

Organism: Mus musculus
Source: miEAA, GO Annotations indirect mature

microRNAs (28):
mmu-miR-136-5p mmu-miR-17-5p mmu-miR-19b-3p mmu-miR-1896 mmu-miR-9-5p mmu-miR-150-5p mmu-miR-340-5p mmu-miR-5127 mmu-miR-3089-5p mmu-miR-3100-5p mmu-miR-466k mmu-miR-24-3p mmu-miR-1b-5p mmu-miR-7b-5p mmu-miR-871-5p mmu-miR-1195 mmu-miR-1199-5p mmu-miR-298-5p mmu-miR-709 mmu-miR-301b-3p mmu-miR-26a-5p mmu-miR-466l-5p mmu-miR-149-5p mmu-miR-466d-5p mmu-miR-466i-5p
mmu-miR-541-5p mmu-miR-450b-3p mmu-miR-181a-5p
